Disease: Atrophy
Species: Rattus norvegicus
Database: Rat Genome Database disease ontology annotations
Description: Decrease in the size of a cell, tissue, organ, or multiple organs, associated with a variety of pathological conditions such as abnormal cellular changes, ischemia, malnutrition, or hormonal changes.
Identifier: DOID:9004462
Synonyms: Atrophies
Parent terms: is a Anatomical Pathological Conditions
Child terms with annotated genes: early onset progressive encephalopathy with brain atrophy and thin corpus callosum (1); childhood-onset neurodegeneration with brain atrophy (1); infantile cerebral and cerebellar atrophy with postnatal progressive microcephaly (1); optic atrophy (301); muscular atrophy (140); NEURODEVELOPMENTAL DISORDER WITH CEREBRAL ATROPHY AND VARIABLE FACIAL DYSMORPHISM (1); Progressive Microcephaly with Seizures and Cerebral and Cerebellar Atrophy (1); hippocampal atrophy (2); NEURODEVELOPMENTAL DISORDER WITH SEVERE MOTOR IMPAIRMENT, ABSENT LANGUAGE, CEREBRAL HYPOMYELINATION, AND BRAIN ATROPHY (1); NEURODEVELOPMENTAL DISORDER WITH MICROCEPHALY, SEIZURES, AND BRAIN ATROPHY (1); NEURODEVELOPMENTAL DISORDER WITH EPILEPSY AND BRAIN ATROPHY (1); NEURODEVELOPMENTAL DISORDER WITH SEIZURES AND BRAIN ATROPHY (1)
Further genes annotated only to more specific terms: 433
Evidence codes: ISO sequence orthology

Genes annotated directly (14):
- Clu (clusterin): ISO from CTD PMID:21536718
- Cln6 (CLN6, transmembrane ER protein): ISO from CTD PMID:23789114
- Il1rn (interleukin 1 receptor antagonist): ISO from CTD PMID:7637259
- Stat3 (signal transducer and activator of transcription 3): ISO from CTD PMID:16391472
- Smn1 (survival of motor neuron 1, telomeric): ISO from ClinVar PMID:12515823
- Asah1 (N-acylsphingosine amidohydrolase 1): ISO from ClinVar PMID:25741868
- Mapk3 (mitogen activated protein kinase 3): ISO from CTD PMID:16391472
- Cyp1a2 (cytochrome P450, family 1, subfamily a, polypeptide 2): ISO from CTD PMID:20961953
- Ahr (aryl hydrocarbon receptor): ISO from CTD PMID:20961953
- Fermt1 (FERM domain containing kindlin 1): ISO PMID:12668616
- Slc1a1 (solute carrier family 1 member 1): ISO from CTD PMID:22575539
- Eno2 (enolase 2): severity, ISO PMID:20105309
- Trim63 (tripartite motif containing 63): ISO from CTD PMID:19168726
- Rps6kb1 (ribosomal protein S6 kinase B1): ISO from CTD PMID:16391472
